Fetal bowel dilatation
Homo sapiens, Human Phenotype Ontology gene annotations

Fetal bowel dilatation is characterized by fluid-filled intestinal loops which measure at least fifteen millimeters long or seven millimeters in diameter. Ultrasonographic image of dilated fetal bowel is a sign of intestinal mechanical or functional obstruction and its prevalence will depend on the underlying condition: bowel atresia or stenosis, malrotation with volvulus, meconium ileus, total colonic aganglionosis, and meconium plug syndrome. The etiology of fetal bowel dilatation is a difficult prenatal diagnosis since ultrasound has limited accuracy for bowel evaluation.

Identifier: HP:4000140
Synonyms: Foetal bowel dilatation; Prenatal ultrasound: bowel loops dilated
Parent terms: is a Abnormal fetal gastrointestinal system morphology

Genes with this phenotype in their diseases (1):
- MED16 (mediator complex subunit 16): Guillouet-Gordon syndrome (OMIM:621220, 1/1)
